Organism: Homo sapiens
Source: Harmonizome dataset GO Biological Process Annotations 2025
Set type: biological process
Association: gene-biological process associations from curated gene annotations
Measurement: association by literature curation

Genes (128):
ABCA7, ADIPOQ, AGXT, AIDA, AMBP, APOE, CAV1, CAV3, CD300A, CDK5RAP3, CNKSR3, CYLD, DAB2IP, DACT1, DAG1, DEFB114, DLG1, DSG3, DUSP10, DUSP12, DUSP13B, DUSP16, DUSP19, DUSP2, DUSP28,
DUSP29, DUSP3, DUSP4, DUSP5, DUSP6, DUSP7, DUSP8, DUSP9, EMILIN1, EPHA4, EPHB2, EZR, F2RL1, FBLN1, FKTN, FLCN, FOXM1, FOXO1, GBA1, GBP1, GPER1, GPS2, GSTP1, HDAC3, HYAL2,
IGBP1, IGF1R, IL1B, INPP5K, IRAK3, ITCH, ITGB1BP1, KLHL31, LAX1, LILRB4, LMO3, LYN, MARVELD3, MECOM, MEN1, MISO1, MMACHC, MYC, NCOR1, NF1, NHERF1, P2RX7, PAQR3, PDZD2, PEBP1,
PER1, PHB1, PIK3CB, PIK3R2, PINK1, PP2D1, PPARG, PPEF2, PPIA, PRDM15, PRKCD, PRKN, PRMT1, PSCA, PSMD10, PTPN1, PTPN2, PTPN22, PTPRC, PTPRJ, PTPRR, QARS1, RANBP9, RGS14, RGS2,
RPS6KA6, SBNO1, SEMA6A, SH2B3, SH3GL2, SH3RF2, SIRPA, SMAD4, SMPD1, SPRED1, SPRED2, SPRED3, SPRY1, SPRY2, SPRY3, SPRY4, STK38, STYXL2, SYNJ2BP, TAOK3, TLR4, TNIP1, TREM2, UCHL1, WNK2,
XBP1, ZMYND11, ZNF675

Gene set: negative regulation of MAPK cascade
Any process that stops, prevents, or reduces the frequency, rate or extent of signal transduction mediated by the MAPKKK cascade. (Gene Ontology, GO_0043409)
Link: http://amigo.geneontology.org/amigo/term/GO:0043409
